Schwalie et al.Nature.G1, Adipose tissue
Mus musculus, CellMarker 2.0

Papers: A stromal cell population that inhibits adipogenesis in mammalian fat depots. Nature 2018 (PMID 29925944)
Tissue: Adipose tissue
Condition: normal

Marker genes (200):
- Ablim1: single-cell sequencing (PMID 29925944)
- Ace: single-cell sequencing (PMID 29925944)
- Ackr2 (atypical chemokine receptor 2): single-cell sequencing (PMID 29925944)
- Adam33: single-cell sequencing (PMID 29925944)
- Adamts5: single-cell sequencing (PMID 29925944)
- Adamtsl4: single-cell sequencing (PMID 29925944)
- Add3: single-cell sequencing (PMID 29925944)
- Ahnak: single-cell sequencing (PMID 29925944)
- Ahnak2: single-cell sequencing (PMID 29925944)
- Aif1l: single-cell sequencing (PMID 29925944)
- Akap19: single-cell sequencing (PMID 29925944)
- Aldh1a3: single-cell sequencing (PMID 29925944)
- Anpep: single-cell sequencing (PMID 29925944)
- Antxr1: single-cell sequencing (PMID 29925944)
- Antxr2: single-cell sequencing (PMID 29925944)
- Apod: single-cell sequencing (PMID 29925944)
- Ar: single-cell sequencing (PMID 29925944)
- Arhgef28: single-cell sequencing (PMID 29925944)
- Arl4d: single-cell sequencing (PMID 29925944)
- Aspn: single-cell sequencing (PMID 29925944)
- AW551984: single-cell sequencing (PMID 29925944)
- B2m: single-cell sequencing (PMID 29925944)
- Basp1: single-cell sequencing (PMID 29925944)
- Bdh2: single-cell sequencing (PMID 29925944)
- Bmp1 (bone morphogenetic protein 1): single-cell sequencing (PMID 29925944)
- C3: single-cell sequencing (PMID 29925944)
- Ca8: single-cell sequencing (PMID 29925944)
- Cadm3: single-cell sequencing (PMID 29925944)
- Calml4: single-cell sequencing (PMID 29925944)
- Camk2n1 (calcium/calmodulin-dependent protein kinase II inhibitor 1): single-cell sequencing (PMID 29925944)
- Ccn3: reported as Nov; single-cell sequencing (PMID 29925944)
- Cd55: single-cell sequencing (PMID 29925944)
- Chrdl1: single-cell sequencing (PMID 29925944)
- Ckb: single-cell sequencing (PMID 29925944)
- Clec3b: single-cell sequencing (PMID 29925944)
- Cltb: single-cell sequencing (PMID 29925944)
- Col14a1: single-cell sequencing (PMID 29925944)
- Cox7a2l (cytochrome c oxidase subunit 7A2 like): single-cell sequencing (PMID 29925944)
- Cpne8: single-cell sequencing (PMID 29925944)
- Creb5: single-cell sequencing (PMID 29925944)
- Csrp2: single-cell sequencing (PMID 29925944)
- Ctsl: single-cell sequencing (PMID 29925944)
- Cyb5a: single-cell sequencing (PMID 29925944)
- Dact1 (dishevelled-binding antagonist of beta-catenin 1): single-cell sequencing (PMID 29925944)
- Daglb: single-cell sequencing (PMID 29925944)
- Dbp: single-cell sequencing (PMID 29925944)
- Ddah2: single-cell sequencing (PMID 29925944)
- Ddr2: single-cell sequencing (PMID 29925944)
- Dpep1 (dipeptidase 1): single-cell sequencing (PMID 29925944)
- Dpp4: single-cell sequencing (PMID 29925944)
- Dpt: single-cell sequencing (PMID 29925944)
- Ebf1: single-cell sequencing (PMID 29925944)
- Ebf2: single-cell sequencing (PMID 29925944)
- Ecm1: single-cell sequencing (PMID 29925944)
- Ecscr: single-cell sequencing (PMID 29925944)
- Edem2: single-cell sequencing (PMID 29925944)
- Edn1: single-cell sequencing (PMID 29925944)
- Efemp1 (epidermal growth factor-containing fibulin-like extracellular matrix protein 1): single-cell sequencing (PMID 29925944)
- Emilin2: single-cell sequencing (PMID 29925944)
- Emp3 (epithelial membrane protein 3): single-cell sequencing (PMID 29925944)
- Engase: single-cell sequencing (PMID 29925944)
- Esr1: single-cell sequencing (PMID 29925944)
- Fau: single-cell sequencing (PMID 29925944)
- Fbln1: single-cell sequencing (PMID 29925944)
- Fbln5: single-cell sequencing (PMID 29925944)
- Fgfr1: single-cell sequencing (PMID 29925944)
- Fgl2: single-cell sequencing (PMID 29925944)
- Fhl1: single-cell sequencing (PMID 29925944)
- Fn1: single-cell sequencing (PMID 29925944)
- Fndc1: single-cell sequencing (PMID 29925944)
- Foxp1: single-cell sequencing (PMID 29925944)
- Fstl1: single-cell sequencing (PMID 29925944)
- Fyn: single-cell sequencing (PMID 29925944)
- Galnt15: single-cell sequencing (PMID 29925944)
- Galnt16: single-cell sequencing (PMID 29925944)
- Gap43: single-cell sequencing (PMID 29925944)
- Gas7: single-cell sequencing (PMID 29925944)
- Gfpt2: single-cell sequencing (PMID 29925944)
- Glt8d2: single-cell sequencing (PMID 29925944)
- Glul: single-cell sequencing (PMID 29925944)
- Gm12840: single-cell sequencing (PMID 29925944)
- Gpc3: single-cell sequencing (PMID 29925944)
- Gpc6: single-cell sequencing (PMID 29925944)
- Grb10: single-cell sequencing (PMID 29925944)
- Gstm1: single-cell sequencing (PMID 29925944)
- Gstt1: single-cell sequencing (PMID 29925944)
- H2-D1: single-cell sequencing (PMID 29925944)
- H2-K1: single-cell sequencing (PMID 29925944)
- Heg1: single-cell sequencing (PMID 29925944)
- Hs3st1: single-cell sequencing (PMID 29925944)
- Htra3: single-cell sequencing (PMID 29925944)
- Igfbp5: single-cell sequencing (PMID 29925944)
- Il13ra1: single-cell sequencing (PMID 29925944)
- Islr: single-cell sequencing (PMID 29925944)
- Islr2: single-cell sequencing (PMID 29925944)
- Itga11: single-cell sequencing (PMID 29925944)
- Itm2b (integral membrane protein 2B): single-cell sequencing (PMID 29925944)
- Jpt1: reported as Hn1; single-cell sequencing (PMID 29925944)
- Klf3: single-cell sequencing (PMID 29925944)
- Klf4 (Kruppel-like transcription factor 4 (gut)): single-cell sequencing (PMID 29925944)
- Lamp1: single-cell sequencing (PMID 29925944)
- Limch1: single-cell sequencing (PMID 29925944)
- Lims2: single-cell sequencing (PMID 29925944)
- Lrrn4cl: single-cell sequencing (PMID 29925944)
- Lsp1: single-cell sequencing (PMID 29925944)
- Ltbp1: single-cell sequencing (PMID 29925944)
- Lurap1l: single-cell sequencing (PMID 29925944)
- Man1a: single-cell sequencing (PMID 29925944)
- Marcks: single-cell sequencing (PMID 29925944)
- Medag: single-cell sequencing (PMID 29925944)
- Metrnl: single-cell sequencing (PMID 29925944)
- Mfap5: single-cell sequencing (PMID 29925944)
- Mgll: single-cell sequencing (PMID 29925944)
- Mmp2: single-cell sequencing (PMID 29925944)
- Mustn1: single-cell sequencing (PMID 29925944)
- Nbl1: single-cell sequencing (PMID 29925944)
- Nenf: single-cell sequencing (PMID 29925944)
- Nfix: single-cell sequencing (PMID 29925944)
- Nid1: single-cell sequencing (PMID 29925944)
- Nova1: single-cell sequencing (PMID 29925944)
- Nox4: single-cell sequencing (PMID 29925944)
- Nptn: single-cell sequencing (PMID 29925944)
- Olfml2b: single-cell sequencing (PMID 29925944)
- Opcml: single-cell sequencing (PMID 29925944)
- Pam: single-cell sequencing (PMID 29925944)
- Pamr1: single-cell sequencing (PMID 29925944)
- Pcdh20: single-cell sequencing (PMID 29925944)
- Pcolce2: single-cell sequencing (PMID 29925944)
- Pcsk6: single-cell sequencing (PMID 29925944)
- Pde8a: single-cell sequencing (PMID 29925944)
- Pdpn: single-cell sequencing (PMID 29925944)
- Pi16: single-cell sequencing (PMID 29925944)
- Plat (plasminogen activator, tissue): single-cell sequencing (PMID 29925944)
- Plce1: single-cell sequencing (PMID 29925944)
- Plpp3 (phospholipid phosphatase 3): single-cell sequencing (PMID 29925944)
- Plxdc2: single-cell sequencing (PMID 29925944)
- Pmp22: single-cell sequencing (PMID 29925944)
- Prelp: single-cell sequencing (PMID 29925944)
- Prkca: single-cell sequencing (PMID 29925944)
- Procr: single-cell sequencing (PMID 29925944)
- Prrx1: single-cell sequencing (PMID 29925944)
- Prss23: single-cell sequencing (PMID 29925944)
- Ptgis: single-cell sequencing (PMID 29925944)
- Qpct: single-cell sequencing (PMID 29925944)
- Rac1 (Rac family small GTPase 1): single-cell sequencing (PMID 29925944)
- Ralbp1: single-cell sequencing (PMID 29925944)
- Rap1b: single-cell sequencing (PMID 29925944)
- Rarres2: single-cell sequencing (PMID 29925944)
- Rbpj: single-cell sequencing (PMID 29925944)
- Rcan2: single-cell sequencing (PMID 29925944)
- Rpl13a: single-cell sequencing (PMID 29925944)
- Rpl18a (ribosomal protein L18A): single-cell sequencing (PMID 29925944)
- Rpl22: single-cell sequencing (PMID 29925944)
- Rpl34: single-cell sequencing (PMID 29925944)
- Rpl35a: single-cell sequencing (PMID 29925944)
- Rpl7a (ribosomal protein L7A): single-cell sequencing (PMID 29925944)
- Rps11: single-cell sequencing (PMID 29925944)
- Rps14: single-cell sequencing (PMID 29925944)
- Rps15: single-cell sequencing (PMID 29925944)
- Rps27: single-cell sequencing (PMID 29925944)
- Rps4x: single-cell sequencing (PMID 29925944)
- Rras: single-cell sequencing (PMID 29925944)
- S100a11: single-cell sequencing (PMID 29925944)
- Sbsn: single-cell sequencing (PMID 29925944)
- Scara3: single-cell sequencing (PMID 29925944)
- Scara5: single-cell sequencing (PMID 29925944)
- Sema3b: single-cell sequencing (PMID 29925944)
- Sema3c: single-cell sequencing (PMID 29925944)
- Serpina3c: single-cell sequencing (PMID 29925944)
- Serping1: single-cell sequencing (PMID 29925944)
- Sfrp2: single-cell sequencing (PMID 29925944)
- Sfrp4: single-cell sequencing (PMID 29925944)
- Slc43a3: single-cell sequencing (PMID 29925944)
- Slc4a4: single-cell sequencing (PMID 29925944)
- Smim14: single-cell sequencing (PMID 29925944)
- Smpd3: single-cell sequencing (PMID 29925944)
- Smpdl3a: single-cell sequencing (PMID 29925944)
- Sptbn1: single-cell sequencing (PMID 29925944)
- Steap3: single-cell sequencing (PMID 29925944)
- Stxbp6: single-cell sequencing (PMID 29925944)
- Sulf1: single-cell sequencing (PMID 29925944)
- Tapbp: single-cell sequencing (PMID 29925944)
- Tek: single-cell sequencing (PMID 29925944)
- Timp2: single-cell sequencing (PMID 29925944)
- Tle5: reported as Aes; single-cell sequencing (PMID 29925944)
- Tmem100: single-cell sequencing (PMID 29925944)
- Tns1: single-cell sequencing (PMID 29925944)
- Tnxb (tenascin XB): single-cell sequencing (PMID 29925944)
- Tshz2: single-cell sequencing (PMID 29925944)
- Uap1 (UDP-N-acetylglucosamine pyrophosphorylase 1): single-cell sequencing (PMID 29925944)
- Uchl1: single-cell sequencing (PMID 29925944)
- Ugdh: single-cell sequencing (PMID 29925944)
- Ugp2: single-cell sequencing (PMID 29925944)
- Use1: single-cell sequencing (PMID 29925944)
- Wnt2: single-cell sequencing (PMID 29925944)
- Xdh: single-cell sequencing (PMID 29925944)
- Zbtb16: single-cell sequencing (PMID 29925944)
- Zfp36l1: single-cell sequencing (PMID 29925944)
- Zfp385a: single-cell sequencing (PMID 29925944)
- Zyx: single-cell sequencing (PMID 29925944)
